beta-Alanine Metabolism
Homo sapiens, SMPDB, Enrichment Map gene sets

Identifier: SMP0000007

Genes (9):
DPYD ALDH6A1 ABAT DPYS ALDH2 CNDP1 UPB1 AOC3 GAD1
